# AY927529

Organism: Homo sapiens
Source: LncTarD

Positively regulated targets (1):
- CXCL14 (C-X-C motif chemokine ligand 14): Prostate cancer, cell invasion(+);cell proliferation(+); PMID 34724861
